# proteasome regulatory particle, lid subcomplex

Organism: Macaca mulatta
Source: Gene Ontology annotations
Aspect: cellular component
Evidence codes: IBA biological aspect of ancestor; IEA electronic annotation

The subcomplex of the proteasome regulatory particle that forms the peripheral lid, which is added on top of the base subcomplex.

Genes annotated directly (2):
- PSMD14 (proteasome 26S subunit, non-ATPase 14): part of, IBA; IEA
- SEM1 (SEM1 26S proteasome subunit): part of, IEA

Genes annotated directly: part of, IBA (5):
- PSMD13 (proteasome 26S subunit, non-ATPase 13)
- PSMD3 (proteasome 26S subunit, non-ATPase 3)
- PSMD6 (proteasome 26S subunit, non-ATPase 6)
- PSMD7 (proteasome 26S subunit, non-ATPase 7)
- PSMD8 (proteasome 26S subunit, non-ATPase 8)

Identifier: GO:0008541
Parent terms: is a protein-containing complex; part of proteasome regulatory particle
